# DIPHYLLIN

Organism: Homo sapiens
Source: Probes & Drugs

Targets (10):
- ALDH1A1 (aldehyde dehydrogenase 1 family member A1): biochemical pActivity 4.45
- CAWG_05553: cellular pActivity 5.66
- HPGD (15-hydroxyprostaglandin dehydrogenase): biochemical pActivity 4.5
- HTT (huntingtin): biochemical pActivity 5.65
- KDM4E (lysine demethylase 4E): biochemical pActivity 4.45
- LEF: biochemical pActivity 7.5
- LMNA (lamin A/C): biochemical pActivity 5.05
- MAPT (microtubule associated protein tau): biochemical pActivity 4.8
- NPSR1 (neuropeptide S receptor 1): biochemical pActivity 5.0
- RORC (RAR related orphan receptor C): biochemical pActivity 5.0
